Gene set: Post-Traumatic Amnesia
Species: Homo sapiens
Database: Harmonizome dataset DisGeNET Gene-Disease Associations
Link: https://www.disgenet.org/browser/0/1/0/C0002623
Set type: disease
Association: gene-disease associations curated from genetic association studies
Measurement: genetic association by data aggregation from genome-wide association and other genetic association studies

Genes (9):
- LTBP3 (latent transforming growth factor beta binding protein 3)
- PTCRA (pre T cell antigen receptor alpha)
- ZMYM2 (zinc finger MYM-type containing 2)
- PNN (pinin, desmosome associated protein)
- F11 (coagulation factor XI)
- APOE (apolipoprotein E)
- GCLC (glutamate-cysteine ligase catalytic subunit)
- SRPX (sushi repeat containing protein X-linked)
- UGCG (UDP-glucose ceramide glucosyltransferase)
